Organism: Homo sapiens
Source: Harmonizome dataset GO Biological Process Annotations
Set type: biological process
Association: gene-biological process associations from curated gene annotations
Measurement: association by literature curation

Genes (8):
GRK2, GRK5, TAC1, TAC3, TAC4, TACR1, TACR2, TACR3

Set: tachykinin receptor signaling pathway
The series of molecular signals generated as a consequence of a tachykinin, i.e. a short peptide with the terminal sequence (Phe-X-Gly-Leu-Met-NH2), binding to a cell surface receptor. (Gene Ontology, GO_0007217)
Link: http://amigo.geneontology.org/amigo/term/GO:0007217
